# Growth and developmental delay-hypotonia-vision impairment-lactic acidosis syndrome

Organism: Homo sapiens
Source: Orphanet rare diseases and associated genes

A rare, genetic, mitochondrial oxidative phosphorylation disorder characterized by intrauterine growth retardation, microcephaly, hypotonia, vision impairment, speech and language delay and lactic acidosis with reduced respiratory chain activity (typically complex I). Additonal features may include macrocytic anemia, tremor, muscular atrophy, dysmetria and mild intellectual disability.

Associated genes (1):
- SFXN4 (sideroflexin 4): disease-causing germline mutation(s) (loss of function), PMID:24119684

Identifier: ORPHA:391348
Parent terms: is a Mitochondrial oxidative phosphorylation disorder with no known mechanism; is a Neurometabolic disease
